# Adult Onset Autosomal Dominant Leukodystrophy

Organism: Homo sapiens
Source: Harmonizome dataset DisGeNET Gene-Disease Associations
Set type: disease
Association: gene-disease associations curated from genetic association studies
Measurement: genetic association by data aggregation from genome-wide association and other genetic association studies

Genes (9):
- CALM1 (calmodulin 1)
- CALM2 (calmodulin 2)
- CAMKMT (calmodulin-lysine N-methyltransferase)
- LMNB1 (lamin B1)
- SLC22A1 (solute carrier family 22 member 1)
- POU2F1 (POU class 2 homeobox 1)
- CALM3 (calmodulin 3)
- KRIT1 (KRIT1 ankyrin repeat containing)
- NCAM1 (neural cell adhesion molecule 1)

Link: https://www.disgenet.org/browser/0/1/0/C3164344
